Monocyte, Eye
Homo sapiens, CellMarker 2.0

Cell Ontology: CL:0000576
Papers: Multi-species single-cell transcriptomic analysis of ocular compartment regulons. Nature communications 2021 (PMID 34584087)
Tissue: Eye
Condition: normal

Marker genes (2):
- CD14 (CD14 molecule): experiment (PMID 34584087)
- CD74 (CD74 molecule): experiment (PMID 34584087)
